Unclassified transition zone components (TZ-U)
Drosophila melanogaster, FlyBase gene groups

Identifier: FBgg0000610
Parent terms: subgroup of Transition zone components (TZ)

Members (3):
- Cby (Chibby)
- dila (dilatory)
- unc (uncoordinated)
